Organism: Homo sapiens
Source: Enrichr library Rummagene transcription factors
Set type: gene sets mined from supplementary tables of open-access papers
Resource: https://rummagene.com/

Genes (20):
DMAC2, EPN2, APBA2, CTTNBP2, ATCAY, CNTNAP5, ANKRD13B, ETV1, DCC, APBB2, CDK5R2, CKMT1A, BRSK2, CKMT1B, CSMD1, ELMO1, CDH10, DLGAP1, CHCHD6, ACVR2A

Gene list: PMC9475553-ADVS-9-2200169-s003.xlsx-Sheet1-SHF Positively Correlated Genes With STAT3 Binding Sites In The Promoter STAT3
Study: PMC9475553
